Organism: Homo sapiens
Source: Enrichr library DGIdb Drug Targets 2024
Set type: protein targets of a drug or compound
Resource: https://dgidb.org/

Genes (29):
ABCB1 CCN2 STAT3 CYP2C9 TAC1 CST3 ATP1B3 TNF ATP1B2 ATP1A1 RGS4 ATP1A3 CYP2D6 CYP3A4 CYP2C19 NR3C1 CYP1A2 NFE2L2 ATP1B1 IDH1 GMNN VIP AR ATP1A2 PAX8
RORC FXYD2 ATP1A4 TSHB

Gene list: DIGOXIN
